Organism: Homo sapiens
Source: Harmonizome dataset Guide to Pharmacology Chemical Ligands of Receptors
Set type: ligand (chemical)
Association: receptor-ligand (chemical) associations by expert curation
Measurement: association by literature curation

Genes (13):
- ADRA1A (adrenoceptor alpha 1A)
- ADRA2A (adrenoceptor alpha 2A)
- ADRA2B (adrenoceptor alpha 2B)
- ADRA2C (adrenoceptor alpha 2C)
- DRD2 (dopamine receptor D2)
- DRD3 (dopamine receptor D3)
- DRD4 (dopamine receptor D4)
- HTR1A (5-hydroxytryptamine receptor 1A)
- HTR1B (5-hydroxytryptamine receptor 1B)
- HTR1D (5-hydroxytryptamine receptor 1D)
- HTR2A (5-hydroxytryptamine receptor 2A)
- HTR2B (5-hydroxytryptamine receptor 2B)
- HTR2C (5-hydroxytryptamine receptor 2C)

Gene list: terguride
Link: http://www.guidetopharmacology.org/GRAC/LigandDisplayForward?ligandId=56
